Usher syndrome type 3B
Drosophila melanogaster, Alliance of Genome Resources disease annotations

An Usher syndrome type 3 that has material basis in homozygous mutation in the HARS gene on chromosome 5q31.

Identifier: DOID:0110842
Synonyms: USH3B; Usher Syndrome, Type IIIB
Parent terms: is a Usher syndrome type 3
Evidence codes: IEA electronic annotation

Associated genes (1):
- HisRS (Histidyl-tRNA synthetase): implicated via orthology, IEA based on HARS1 (Hsa), HTS1 (Sce)
